nitrate reductase activity
Xenopus tropicalis, Gene Ontology annotations

Catalysis of the reaction: nitrite + acceptor = nitrate + reduced acceptor.

Identifier: GO:0008940
Parent terms: is a oxidoreductase activity, acting on other nitrogenous compounds as donors
Aspect: molecular function
Evidence codes: IBA biological aspect of ancestor

Genes annotated directly (2):
- LOC100488668: enables, IBA
- mtarc1 (mitochondrial amidoxime reducing component 1): enables, IBA
